Organism: Mus musculus
Source: CellMarker 2.0
Tissue: Pancreatic islet
Condition: normal

Marker genes (1):
- Cd74 (CD74 antigen (invariant polypeptide of major histocompatibility complex, class II antigen-associated)): experiment (PMID 34500108)

Cell type: Immune cell, Pancreatic islet
Cell Ontology: CL:0000738
Papers: Vertical sleeve gastrectomy triggers fast β-cell recovery upon overt diabetes. Molecular metabolism 2021 (PMID 34500108)
